Organism: Homo sapiens
Source: Enrichr library BioPlex 2017
Set type: proteins that physically interact with the named protein or belong to its complex
Resource: http://bioplex.hms.harvard.edu/

Genes (20):
- ALDH3A2 (aldehyde dehydrogenase 3 family member A2)
- CA14 (carbonic anhydrase 14)
- CD274 (CD274 molecule)
- CD83 (CD83 molecule)
- CEACAM21 (CEA cell adhesion molecule 21)
- CHRM4 (cholinergic receptor muscarinic 4)
- COMTD1 (catechol-O-methyltransferase domain containing 1)
- EDNRB (endothelin receptor type B)
- FZD10 (frizzled class receptor 10)
- HTR2C (5-hydroxytryptamine receptor 2C)
- IL1R2 (interleukin 1 receptor type 2)
- LRFN4 (leucine rich repeat and fibronectin type III domain containing 4)
- LRRC4 (leucine rich repeat containing 4)
- NPY2R (neuropeptide Y receptor Y2)
- PNKD (PNKD metallo-beta-lactamase domain containing)
- SCN2B (sodium voltage-gated channel beta subunit 2)
- SIGLECL1 (SIGLEC family like 1)
- VASN (vasorin)
- VIPR2 (vasoactive intestinal peptide receptor 2)
- VSIG2 (V-set and immunoglobulin domain containing 2)

Gene list: KIAA1524
